mir-1184
Homo sapiens, miEAA, miRBase Family precursor

microRNAs (3):
- hsa-mir-1184-1
- hsa-mir-1184-2
- hsa-mir-1184-3
